HP_ABNORMAL_CIRCULATING_NITROGEN_COMPOUND_CONCENTRATION
Homo sapiens, MSigDB 2026.2.Hs, Human Phenotype Ontology

Abnormal circulating nitrogen compound concentration. Any deviation from the normal concentration of nitrogen compound in the blood circulation. []

Exact source: HP:0004364

Members (353):
CAD, MT-ND3, SLC25A42, PYGM, SLC25A36, ASS1, CBLIF, OAT, PCBD1, LONP1, FLT1, ASPA, OCRL, NPHP1, HADHB, ATP7B, HBB, BOLA3, NDUFS4, CPS1, SLC6A9, VARS2, GRHPR, SH2B1, GCSH,
EHHADH, PKD1, BCAT2, MICOS13, DNM1L, CFH, MT-ATP8, CTH, AASS, NBAS, UNC13A, TAT, UROS, TALDO1, COX16, BCKDHA, UMOD, MPO, NAGS, MTHFD1, AHCY, FAN1, CD46, BCKDK, SLC6A18,
TNFRSF11A, TMEM70, SARS2, PAH, ERCC8, QDPR, MPV17, COL4A3, CD320, UPB1, NR4A2, MCCC2, CARS2, TMEM126B, ATP6V1B1, SLC2A9, DLD, GALNT2, OPA1, HOXA13, ALAS2, MTHFR, COQ7, ATP5F1D, HSPB8,
COQ9, SC5D, REN, PKD2, FTCD, GNMT, AVPR2, ALAD, PC, HAL, TRMT10C, PPM1K, SLC22A5, ATP5F1E, APP, ELP1, NEUROG3, MT-TK, STOX1, MUC1, SLC22A12, CLDN16, GLUL, ERCC6, HSD17B10,
TFAM, PRODH, BICC1, GOT2, SARDH, PHKB, MRPS22, MCFD2, COX8A, TSFM, IVD, MRPS14, ADAMTS13, UQCRC2, NDUFC2, DTYMK, TREX1, SLC17A3, MMUT, ASL, BTD, GLDC, C1GALT1C1, SPR, MTR,
IFT140, PRPS1, ATP5MK, UROC1, GATM, DMGDH, ATP5F1B, MYC, PDHB, MECP2, GLS, MTO1, MMAA, NADK2, LIG3, CORIN, PSKH1, CPT2, MT-ND6, ARG1, MT-TW, CLPX, HNF1B, TARS2, MT-TL1,
PPFIA3, GGT1, WDR19, BCS1L, ACADM, CYC1, NGLY1, IARS2, LDB3, GLRX5, TCN2, GCH1, PNP, ALG11, PRODH2, MDH1, HPD, PCCA, KARS1, MT-ND2, SLC4A1, NFU1, SLC25A4, OTC, SCO1,
UQCRH, PCCB, PSAT1, ALDH4A1, PET117, PSPH, COX10, IBA57, PRDX1, LRPPRC, FECH, LMBRD1, CFI, MT-ATP6, COX6B1, DNAJB11, ADRA2A, HMGCL, MT-ND4, FAM20A, USP53, COX5A, PLD4, NFS1, INVS,
MTRR, SEC61A1, NDUFA6, LIPT2, SERAC1, HPRT1, ERCC4, PHGDH, MLIP, MCCC1, RINT1, UROD, CFB, MRM2, ASNS, NR1H4, FBXL4, ACADVL, ALDOB, LIPT1, SLC25A15, SLC19A1, TUFM, GUCY2D, PCK2,
NDUFAF6, THAP11, G6PC1, XDH, SLC6A20, RRAGC, DBH, TYMP, ALDH5A1, KYNU, MAT1A, COX18, BCKDHB, ABCB7, SLC30A10, MT-ND1, TEFM, POLG, GAMT, ALG5, ABCG2, SLC2A2, CFHR3, SLC34A1, SLC25A13,
HS6ST2, FOCAD, ATPAF2, ATP5PO, ISCA2, MARS1, HLCS, THBD, ALG8, MMAB, GLYCTK, HNF4A, APRT, ABCD4, CTNS, CPOX, ABAT, FH, TNFRSF11B, MOCS2, SLC41A1, SLC4A2, C3, SLC36A2, IARS1,
GPHN, CBS, IMPDH2, CCND1, ALDH18A1, MOCS3, CA5A, TMEM260, SLC6A6, DPYS, TANGO2, AMT, ADK, IRF6, SLC6A19, ALMS1, SLC35C1, COQ4, ALG9, MMACHC, SLC37A4, SLC7A7, HCFC1, PDP1, FBP1,
PHKA2, PNPO, ACAT1, NFE2L2, FAH, CPT1A, PLAU, RRM2B, PTS, LYRM7, IFT56, CFHR1, MICU1, TDO2, MRPL39, MRPS7, PPARG, HADHA, PDHA1, GANAB, MIPEP, SKIC3, SUCLG1, ZPR1, MRPL3,
CC2D2A, PDHX, MMADHC, LMNA, NDUFB10, NEK8, MRPS2, PAX2, ACAD9, MOCOS, PPOX, PFKM, MT-ND5, PIGA, NDUFA13, ATP5F1A, HADH, GLUD1, EEFSEC, MT-TV, LMAN1, SLC25A20, MCEE, GATA1, PCK1,
NT5E, MOCS1, EIF2AK3
